Mfsd11
Mus musculus, miEAA, miRTarBase mature

microRNAs (10):
- mmu-miR-10a-5p
- mmu-miR-10b-5p
- mmu-miR-129-1-3p
- mmu-miR-129-2-3p
- mmu-miR-1912-3p
- mmu-miR-339-5p
- mmu-miR-3473d
- mmu-miR-374c-5p
- mmu-miR-674-5p
- mmu-miR-706
